# BL6185 (USP1)

Organism: Homo sapiens
Source: Harmonizome dataset NURSA Protein Complexes
Set type: protein complex
Association: protein-protein complex associations by identification of protein in complex recovered using IP-MS
Measurement: protein complex by immuno-precipitation followed by mass spectrometry

Genes (77):
ATOSA, RBBP7, TUBB7P, TONSL, WNT3, ZNF416, NAT10, FLNA, TOP2B, RGPD3, SLTM, HSPA2, TOP2A, UBQLN4, RGPD4, RIF1, CRBN, RUVBL2, NCOA5, MMS22L, EDC4, WDR48, RNF216, HSPA5, PLEC,
OGDH, PLAU, HSP90AB1, HSP90AA1, HEXIM1, MLLT1, FCHO2, UBA52, THAP9, DDX17, EPPK1, SMARCE1, PRKDC, KDM4C, RGPD8, TUBB6, HSPA6, HNRNPU, XRCC6, ANP32B, SUPT6H, USP1, BUD13, ELOA, MCM2,
TUBA1C, NUMA1, MAD1L1, HDGF, RANBP2, TUBB2A, AFF4, MDC1, KPNA1, DBT, HNRNPK, HSPA8, MKI67, DLST, TUBA3E, EEF1G, TCOF1, HSPA1B, PCDHGA1, TUBB, HSPB1, HSP90B1, CALR, TUBB4B, LIMK1,
RANGAP1, SQSTM1
